Organism: Arabidopsis thaliana
Source: Gene Ontology annotations
Aspect: biological process
Evidence codes: IEP expression pattern; IMP mutant phenotype

Genes annotated directly (4):
- FMA (basic helix-loop-helix (bHLH) DNA-binding superfamily protein): involved in, IEP PMID:22442411
- AT2G23110 (Late embryogenesis abundant protein, group 6): involved in, IEP PMID:40474454
- SPCH (basic helix-loop-helix (bHLH) DNA-binding superfamily protein): involved in, IEP PMID:22442411
- RHS13 (root hair specific 13): involved in, IMP PMID:30673938

GO term: response to low humidity
Any process that results in a change in state or activity of a cell or an organism (in terms of movement, secretion, enzyme production, gene expression, etc.) as a result of low humidity stimulus, reduced moisture in the atmosphere.
Identifier: GO:0090547
Parent terms: is a response to humidity
